Organism: Homo sapiens
Source: Harmonizome dataset HMDB Metabolites of Enzymes
Set type: metabolite
Association: protein-metabolite associations by manual literature curation
Measurement: association by literature curation

Genes (34):
- CPT2 (carnitine palmitoyltransferase 2)
- PNPLA4 (patatin like domain 4, phospholipase and triacylglycerol lipase)
- DGAT1 (diacylglycerol O-acyltransferase 1)
- LIPE (lipase E, hormone sensitive type)
- APOB (apolipoprotein B)
- CPT1B (carnitine palmitoyltransferase 1B)
- APOC3 (apolipoprotein C3)
- LIPC (lipase C, hepatic type)
- PLB1 (phospholipase B1)
- APOA5 (apolipoprotein A5)
- CEL (carboxyl ester lipase)
- MTTP (microsomal triglyceride transfer protein)
- APOE (apolipoprotein E)
- APOA4 (apolipoprotein A4)
- CES1 (carboxylesterase 1)
- PNLIP (pancreatic lipase)
- MOGAT1 (monoacylglycerol O-acyltransferase 1)
- PNLIPRP2 (pancreatic lipase related protein 2 (gene/pseudogene))
- PNPLA3 (patatin like domain 3, 1-acylglycerol-3-phosphate O-acyltransferase)
- CETP (cholesteryl ester transfer protein)
- MOGAT2 (monoacylglycerol O-acyltransferase 2)
- APOA1 (apolipoprotein A1)
- PNLIPRP1 (pancreatic lipase related protein 1)
- MOGAT3 (monoacylglycerol O-acyltransferase 3)
- P4HB (prolyl 4-hydroxylase subunit beta)
- SLC27A1 (solute carrier family 27 member 1)
- LPL (lipoprotein lipase)
- DGAT2 (diacylglycerol O-acyltransferase 2)
- LIPF (lipase F, gastric type)
- LIPA (lipase A, lysosomal acid type)
- CD36 (CD36 molecule (CD36 blood group))
- MGLL (monoglyceride lipase)
- LIPG (lipase G, endothelial type)
- CPT1A (carnitine palmitoyltransferase 1A)

Gene set: TG(14:0/22:1(13Z)/20:2n6)
Link: http://www.hmdb.ca/metabolites/HMDB42468
